Organism: Mus musculus
Source: miEAA, miRTarBase mature

microRNAs (1):
mmu-miR-26a-5p

microRNA set: Anks1
